DAAM1
Homo sapiens, Enrichr library BioPlex 2017

Set type: proteins that physically interact with the named protein or belong to its complex
Resource: http://bioplex.hms.harvard.edu/

Genes (14):
GPN3, RANBP6, FBXL14, SERHL2, CIMAP3, TUBA4A, RHOD, RHOA, FBXL16, TUBB, RHOC, GNAZ, ARMC6, SLC37A3
